Organism: Canis lupus familiaris
Source: Gene Ontology annotations
Aspect: cellular component
Evidence codes: IBA biological aspect of ancestor; IEA electronic annotation

Genes annotated directly (3):
- SAR1A (secretion associated Ras related GTPase 1A): part of, IBA; IEA
- SAR1B (secretion associated Ras related GTPase 1B): is active in, IEA | part of, IBA
- SEC31B: part of, IBA; IEA

Genes annotated directly: part of, IEA (5):
- SEC23A
- SEC13
- SEC24C
- SEC31A
- PEF1 (penta-EF-hand domain containing 1)

Genes annotated directly: part of, IEA; IBA (4):
SEC24A, SEC24D, SEC23B, SEC24B

GO term: COPII vesicle coat
One of two multimeric complexes that forms a membrane vesicle coat. COPII is best characterized in S. cerevisiae, where the subunits are called Sar1p, Sec13p, Sec31p, Sec23p, and Sec24p. Vesicles with COPII coats are found associated with endoplasmic reticulum (ER) membranes at steady state.
Identifier: GO:0030127
Parent terms: is a vesicle coat; part of ER to Golgi transport vesicle membrane
